melanosome (GO:0042470)
Mus musculus, miEAA, GO Annotations indirect mature

microRNAs (76):
- mmu-let-7b-5p
- mmu-miR-1191a
- mmu-miR-1192
- mmu-miR-1195
- mmu-miR-124-3p
- mmu-miR-129-5p
- mmu-miR-1298-5p
- mmu-miR-148a-3p
- mmu-miR-148b-3p
- mmu-miR-150-5p
- mmu-miR-152-3p
- mmu-miR-15a-5p
- mmu-miR-181a-5p
- mmu-miR-185-5p
- mmu-miR-186-5p
- mmu-miR-1894-5p
- mmu-miR-1960
- mmu-miR-223-3p
- mmu-miR-24-3p
- mmu-miR-290a-5p
- mmu-miR-291a-5p
- mmu-miR-291b-5p
- mmu-miR-292a-5p
- mmu-miR-297b-3p
- mmu-miR-297c-3p
- mmu-miR-301b-3p
- mmu-miR-3057-3p
- mmu-miR-3059-5p
- mmu-miR-3065-5p
- mmu-miR-3087-3p
- mmu-miR-3089-5p
- mmu-miR-3103-3p
- mmu-miR-3106-5p
- mmu-miR-3110-5p
- mmu-miR-324-3p
- mmu-miR-329-3p
- mmu-miR-340-5p
- mmu-miR-3470b
- mmu-miR-3473a
- mmu-miR-3572-3p
- mmu-miR-362-3p
- mmu-miR-362-5p
- mmu-miR-377-3p
- mmu-miR-466a-3p
- mmu-miR-466d-3p
- mmu-miR-466e-3p
- mmu-miR-466f-3p
- mmu-miR-466n-3p
- mmu-miR-466q
- mmu-miR-467b-3p
- mmu-miR-467c-3p
- mmu-miR-467d-3p
- mmu-miR-467e-3p
- mmu-miR-467f
- mmu-miR-467g
- mmu-miR-495-3p
- mmu-miR-511-3p
- mmu-miR-5125
- mmu-miR-5127
- mmu-miR-546
- mmu-miR-568
- mmu-miR-664-3p
- mmu-miR-669c-3p
- mmu-miR-677-5p
- mmu-miR-679-5p
- mmu-miR-692
- mmu-miR-7013-3p
- mmu-miR-713
- mmu-miR-7217-5p
- mmu-miR-741-3p
- mmu-miR-758-3p
- mmu-miR-7a-5p
- mmu-miR-7b-5p
- mmu-miR-804
- mmu-miR-882
- mmu-miR-9-5p
